Gene set: brain ischemia; stroke; vascular diseases
Species: Homo sapiens
Database: Harmonizome dataset GAD Gene-Disease Associations
Description: disease cluster belonging to disease group cardiovascular (Genetic Association Database)
Set type: disease
Association: gene-disease associations curated from genetic association studies
Measurement: genetic association by data aggregation from genome-wide association and other genetic association studies

Genes (13):
VWF, F13A1, FGB, GP6, F3, F2, PLAT, GP1BA, F5, FGG, F13B, FGA, VKORC1
